Organism: Homo sapiens
Source: miEAA, miRWalk Organs mature

microRNAs (1):
- hsa-miR-21-5p

microRNA set: T-Lymphocytes Helper-Inducer
